Structure: vulval cell
Species: Caenorhabditis elegans
Database: WormBase anatomy annotations
Description: Hermaphrodite vulva
Identifier: WBbt:0004451
Parent terms: is a vulval syncytia precursor

Genes expressed here (4):
- nhr-57 (Nuclear hormone receptor family member nhr-57): WBPaper00056812
- lag-2 (Protein lag-2): WBPaper00038408
- zmp-1 (Matrix metalloproteinase-A): WBPaper00004481
- egl-17 (uncharacterized protein): WBPaper00005841
